GW693917A
Homo sapiens, DSigDB

Evidence: kinase inhibitor profiling, GSK panel

Targets (8):
- ABL1 (ABL proto-oncogene 1, non-receptor tyrosine kinase): 7.4% of control activity at 1uM; 6.72% of control activity at 1uM; 7.74% of control activity at 1uM; 8.61% of control activity at 1uM
- EPHA2 (EPH receptor A2): 6.49% of control activity at 1uM
- EPHA4 (EPH receptor A4): 13.9% of control activity at 1uM
- KDR (kinase insert domain receptor): 14.89% of control activity at 1uM
- MUSK (muscle associated receptor tyrosine kinase): 14.37% of control activity at 1uM
- NTRK3 (neurotrophic receptor tyrosine kinase 3): 11.53% of control activity at 1uM
- PDGFRA (platelet derived growth factor receptor alpha): 7.96% of control activity at 1uM; 6.3% of control activity at 1uM
- RET (ret proto-oncogene): 13.29% of control activity at 0.1uM; 11.58% of control activity at 1uM
